Gene set: bumetanide CTD 00005535
Species: Homo sapiens
Database: Enrichr library DSigDB
Set type: genes related to a drug: targets, kinase assay hits, perturbation signatures and literature links
Resource: http://tanlab.ucdenver.edu/DSigDB/DSigDBv1.0/

Genes (14):
SLC22A7, SLC12A5, CFTR, HSD17B10, SLC22A11, MAP4K2, ABCB1, REN, NFE2L2, F2RL1, KDM4E, ABCC4, SLC17A3, SLC22A8
